GO term: vacuole
Species: Dictyostelium discoideum
Database: Gene Ontology annotations
Description: A closed structure, found only in eukaryotic cells, that is completely surrounded by unit membrane and contains liquid material. Cells contain one or several vacuoles, that may have different functions from each other. Vacuoles have a diverse array of functions. They can act as a storage organelle for nutrients or waste products, as a degradative compartment, as a cost-effective way of increasing cell size, and as a homeostatic regulator controlling both turgor pressure and pH of the cytosol.
Identifier: GO:0005773
Parent terms: is a intracellular membrane-bounded organelle; part of cytoplasm
Child terms with annotated genes: storage vacuole (1); lytic vacuole (164); contractile vacuole (60); vacuolar membrane (111); autophagosome (27); post-lysosomal vacuole (5)
Aspect: cellular component
Evidence codes: IBA biological aspect of ancestor; IDA direct assay; IEA electronic annotation

Genes annotated directly (5):
- cln3 (Batten's disease protein Cln3 family protein): is active in, IBA | located in, IEA
- pldB (phospholipase D1): located in, IDA PMID:16765443
- sun2 (SUN domain-containing protein 2): located in, IDA (existence overlaps sorocarp development) PMID:20887559
- vacA (prohibitin domain-containing protein): located in, IEA | part of, IDA PMID:9276759
- vacB (prohibitin domain-containing protein): located in, IEA | part of, IDA PMID:9394012

Genes annotated directly: located in, IEA (18):
DDB_G0267590, DDB_G0272192, DDB_G0275773, DDB_G0278181, DDB_G0279275, DDB_G0280955, DDB_G0282303, DDB_G0282575, DDB_G0283191, DDB_G0287379, DDB_G0291824, DDB_G0292432, dia2, lvsA, lvsB, phgA, vatD-1, vatD-2

Genes annotated directly: is active in, IBA (36):
- cprF (cysteine proteinase)
- cprG (cysteine proteinase)
- DDB_G0272298 (hypothetical protein)
- cprA (cysteine proteinase 1)
- DDB_G0278401 (hypothetical protein)
- cprC (cysteine proteinase 3)
- ctsB (cathepsin B precursor)
- DDB_G0282991 (hypothetical protein)
- naglu (hypothetical protein)
- cprE (cysteine proteinase 5 precursor)
- DDB_G0283033 (peptidase S8 and S53 domain-containing protein)
- DDB_G0276239 (Sec1-like family protein)
- DDB_G0287357 (hypothetical protein)
- gghB (gamma-glutamyl hydrolase)
- DDB_G0292462 (hypothetical protein)
- gghA (gamma-glutamyl hydrolase)
- ctsZ (cathepsin Z precursor)
- DDB_G0280187 (cathepsin Z-like protein)
- DDB_G0290139 (peptidase S28 family protein)
- DDB_G0281079 (hypothetical protein)
- DDB_G0281077 (hypothetical protein)
- DDB_G0282017 (Sec1-like family protein)
- cfaD (cathepsin L-like proteinase)
- DDB_G0290333 (hypothetical protein)
- V4-7 (peptidase S8 and S53 domain-containing protein)
- DDB_G0288221 (hypothetical protein)
- tpp1 (peptidase S8 and S53 domain-containing protein)
- gmsA (hypothetical protein)
- cprD (cysteine protease 4)
- DDB_G0291191 (cysteine protease)
- vps33 (Sec1-like family protein)
- cprB (cysteine protease)
- DDB_G0276111 (hypothetical protein)
- DDB_G0274385 (hypothetical protein)
- DDB_G0286055 (hypothetical protein)
- DDB_G0272742 (hypothetical protein)

Further genes annotated to more specific terms (237):
abpA, act1, act10, act11, act12, act13, act14, act15, act16, act17, act19, act2, act20, act21, act22, act24, act3, act4, act5, act6, act7, act8, act9, alfA, alp,
amtA, amtB, ap2a1-1, ap2a1-2, arpC, atg1, atg12, atg18, atg5, atg8, atg9, bloc1s1, bloc1s2, cadA, calA, calB, cap, CAX1, clmA, cln5, cpnA, crtp1, crtp2, crtp3, cryS,
ctbsA, ctbsB, ctns, ctsD, Dd5P4, DDB_G0267948, DDB_G0268820, DDB_G0268890, DDB_G0268928, DDB_G0269162, DDB_G0269734, DDB_G0270098, DDB_G0270428, DDB_G0271288, DDB_G0271538, DDB_G0271546, DDB_G0272202, DDB_G0272600, DDB_G0273951, DDB_G0274331, DDB_G0274723, DDB_G0274779, DDB_G0274805, DDB_G0274833, DDB_G0274967,
DDB_G0275297, DDB_G0275301, DDB_G0275815, DDB_G0275889, DDB_G0276221, DDB_G0276227, DDB_G0276259, DDB_G0276365, DDB_G0276673, DDB_G0277703, DDB_G0277971, DDB_G0278609, DDB_G0278627, DDB_G0279509, DDB_G0279705, DDB_G0279713, DDB_G0279757, DDB_G0280015, DDB_G0280247, DDB_G0281043, DDB_G0281111, DDB_G0282067, DDB_G0282153, DDB_G0282233, DDB_G0283271,
DDB_G0283355, DDB_G0283369, DDB_G0283567, DDB_G0283629, DDB_G0283825, DDB_G0284133, DDB_G0284339, DDB_G0285113, DDB_G0285823, DDB_G0286639, DDB_G0286651, DDB_G0286707, DDB_G0286953, DDB_G0287405, DDB_G0288147, DDB_G0288149, DDB_G0288175, DDB_G0288563, DDB_G0288569, DDB_G0288949, DDB_G0289105, DDB_G0289231, DDB_G0289233, DDB_G0289749, DDB_G0290491,
DDB_G0290971, DDB_G0291107, DDB_G0291113, DDB_G0291161, DDB_G0291275, DDB_G0291948, DDB_G0292056, DDB_G0292160, DDB_G0292878, DDB_G0292906, DDB_G0293074, DDB_G0293236, DDB_G0293712, DDB_G0294571, DDB_G0304683, ddiA, dhcA, dicA, drkC, dymA, dymB, epnA, fia, glb1, gluA,
gol, gppA, litaf, lmpA, lmpB, lmpC, lst8, manA, manB, manC, manD, manE, manF, mapbpip, mfsd1, mgp1, mgp2, mgp3, mgp4, myoJ, nagA, nagB, nagC, nagD, nagE,
nramp1, p17, p2xA, p2xB, p2xC, p2xD, p2xE, patA, pcp, ppt3, psmD1, psmD2, rab11A, rab11C, rab14, rab24, rab2A, rab7A, rab7B, rab8A, rabK1, rabK2, rabK3, rabL, rabM,
rabN1, rabN2, rabS, racH, ragA, ragC, raptor, rheb, rhgA, rpkA, sapA, sec13, secG, tipD, tspC, vamp7A, vamp7B, vatA, vatB, vatC, vatE, vatF, vatH, vatM, vatP,
vmp1, vps11, vps29, vps32, vps4, vps41, vps5, vti1A, vwkA, wdr24, wdr45l, ykt6
